GO term: histone H3T11 kinase activity
Species: Arabidopsis thaliana
Database: Gene Ontology annotations
Description: Catalysis of the reaction: histone H3-threonine (position 11) + ATP = histone H3-phosphothreonine (position 11) + ADP. This reaction is the addition of a phosphate group to the threonine residue at position 11 of histone H3.
Identifier: GO:0035402
Synonyms: histone H3-T11 kinase activity; histone kinase activity (H3-T11 specific); histone threonine kinase activity (H3-T11 specific); histone-threonine kinase activity (H3-T11 specific)
Parent terms: is a protein serine/threonine kinase activity; is a histone H3 kinase activity
Aspect: molecular function
Evidence codes: IDA direct assay

Genes annotated directly (4):
- AT3G55650 (Pyruvate kinase family protein): enables, IDA PMID:39367257
- AT3G55810 (Pyruvate kinase family protein): enables, IDA PMID:39367257
- Haspin (Protein kinase superfamily protein): enables, IDA PMID:21527018
- NIP5;1 (NOD26-like intrinsic protein 5;1): enables, IDA PMID:39367257
